Organism: Homo sapiens
Source: Enrichr library DisGeNET
Set type: genes associated with a disease
Resource: https://www.disgenet.org

Genes (119):
TPI1, NKX2-1, ALDH5A1, SURF1, IDS, KCNJ11, NRSN1, CD9, LIMK1, GABPA, ACHE, MPV17, SOD1, OPA3, LAMC2, NOTCH3, ZSWIM6, CFH, HIP1, REN, ATP7A, CSF2, MARCHF1, NPHP1, GDNF,
ZNF135, NES, KCNA3, DNAJB1P1, CCL2, SUOX, MIR126, ANXA1, PITX3, FOLR1, PON1, MOG, IGFALS, FMR1, SLC20A2, ATXN3, TTPA, ARSB, NLRP3, CLIP2, GCDH, CP, PIK3CD, PRNP, AP3B1,
ITGA2, GCH1, PRH2, HSPA4, CYP7B1, PIK3CB, AHI1, ERCC5, HTT, XPC, ATP7B, CLCN7, CYP2B6, ARSA, CHP1, PHYHIP, CSTB, AR, FXN, ARG1, GJB1, GTPBP3, ATM, GLB1, DNAJB1,
QDPR, UPF3B, HPRT1, TFF1, NIF3L1, SOX10, KCNN2, TBP, NPC1, PIK3CG, TSC1, XPA, ELAVL2, MECP2, RAI1, PTEN, MTO1, MTMR2, CYP27A1, CUBN, CNDP1, PVR, CACNA1A, TK2, SLC2A1,
TPPP, TP73, PIK3CA, SHANK3, UPF3A, CAT, PSEN1, PAH, TMED2, PROM1, HAX1, IL6, CDKL5, SYN1, RENBP, IL10, TECPR2, GSS, NFE2L2

Gene set: Neurologic Symptoms
